PD119503
Homo sapiens, Probes & Drugs

Targets (5):
- BTK (Bruton tyrosine kinase): biochemical pActivity 4.82
- CYP1A2 (cytochrome P450 family 1 subfamily A member 2): biochemical pActivity 5.3
- CYP2C9 (cytochrome P450 family 2 subfamily C member 9): biochemical pActivity 4.58
- CYP3A4 (cytochrome P450 family 3 subfamily A member 4): biochemical pActivity 5.46
- IKBKB (inhibitor of nuclear factor kappa B kinase subunit beta): biochemical pActivity 5.49
